Transcription factor: NR1H3 (nuclear receptor subfamily 1 group H member 3)
Species: Homo sapiens
Database: ChEA3 tissue library, heart
Content: genes co-expressed with the factor in samples of this tissue

Co-expressed genes (300):
VPS4A, SLC48A1, CISD3, NENF, PDGFRL, ABTB1, CIMAP1B, GPANK1, GSDMD, DNPEP, POLR2J, RNASEH2C, CIB1, MARCHF9, HTRA3, SIGIRR, RAMP3, CTSH, INAFM1, SERPING1, TRAPPC5, SOD1, NHERF2, TCN2, PEBP1,
SURF1, SLC66A2, GSN, ISY1, TMEM91, MAF1, ELOB, CCND3, ITGB1BP1, AIP, PARK7, CST3, EGFL7, REX1BD, AGPAT2, OAF, MRPL57, SHROOM1, UBL4A, TNFSF12, SLC25A26, C8orf82, TMEM134, TMEM204, TAMALIN,
TCF15, CHRD, NPDC1, SDR39U1, VWA1, GTPBP6, UQCC2, JTB, TUSC1, MGST2, GADD45GIP1, MSRB2, MRPS12, IL27RA, MRPS24, TMEM205, FES, NME3, NDUFAF3, MAP1LC3A, FUZ, B3GALT4, NDUFA7, CLDN5, SCARA5,
HVCN1, DHRSX, METRN, HIGD1B, FBXW4, INPP5K, PPT2, IFI35, MRPL10, BRI3, CLEC3B, SNU13, DGAT1, IFITM2, NUDC, ATP5MG, COX4I2, CYGB, COA8, ZNF358, KANK3, ZFP36L2, METRNL, GPX3, ASB13,
HMCES, ZNF524, VEGFD, GRK5, POLR2L, ZFYVE19, URM1, MRPL51, DPM3, RAB24, LYSMD2, RAPGEF3, MLX, SELENOK, SPNS2, RGL2, DCXR, COA3, BSG, MRPS33, PARP10, HLA-E, LRPAP1, SOX18, CTSW,
SNRNP35, LRRC47, MRPL41, DLL1, PSMA7, TNS2, MRPL11, GJA4, MIEN1, HDAC11, CDIPT, BID, CMC1, ACOT8, NDUFB4, PHF1, TMEM109, TOMM7, CFD, IGFLR1, HIKESHI, WDR45, HINT2, ERCC1, DTNBP1,
MTMR9LP, GTF3A, COX6B1, MRPS21, S100A13, EIF3K, SIRT3, COX4I1, ESAM, NINJ1, GIMAP1-GIMAP5, POLR2I, SLC27A1, GPIHBP1, RILP, NBL1, NDUFC2, MRPL21, OGFOD3, FAM110D, NDUFB11, LYSMD4, MRPL20, UXT, TMEM120A,
AURKAIP1, SNRNP25, CIAO2B, MICOS10, ZFTRAF1, SMIM12, CHLSN, DUSP23, LAMTOR1, MARCHF2, METTL26, SLC25A28, ABHD17A, HAX1, CHCHD10, FBXW5, MRPS17, PLAAT3, NFS1, TDRD10, CASKIN2, IL2RG, HACL2, COX5B, PLA2G5,
CHCHD1, NKG7, SLC25A11, VPS28, MTATP6P1, TMBIM4, AVPR2, NDUFA13, CABP1, EFHD2, NDUFA3, RPIA, SPSB3, ARHGAP27, MRPL24, INTS11, C1orf115, EFHD1, MT-ND3, CHST7, TAFAZZIN, MAPK11, RASL11A, PKN3, TLE2,
RHOH, QDPR, HLA-A, FLOT1, NDUFS5, KCTD2, UQCC5, HPCAL1, AKT2, TNIP2, COX14, APOD, MIF4GD, COX5A, MMP28, EXOC3L1, RPS19BP1, MOCS1, NR1H2, ANAPC11, SMIM20, HLA-DMA, NDUFB10, FBXL15, C16orf86,
ANAPC16, PET100, ECHS1, SYNGR1, ETFA, CIDEB, GYPC, UBL5, DPP7, DEPP1, SNRPN, C1R, USF2, BTBD6, TBCD, CKB, USE1, PLTP, OSBPL5, TM2D3, NPRL2, CRYL1, LGALS3, NDUFB6, RPP25L,
RASGRP2, TMEM203, ISCA2, AGT, POLR3GL, BRICD5, SNX21, TINAGL1, ABHD14A, MRPS11, PSMB10, TIMMDC1, NDUFA8, UBE2B, CDC42EP4, UQCRQ, TIMM8B, CUEDC1, SSNA1, NIT1, NAXE, CDK9, RNASE1, THAP4, CD300LG
